# adrenal cortex cell line

Organism: Homo sapiens
Source: Harmonizome dataset TISSUES Text-mining Tissue Protein Expression Evidence Scores
Set type: tissue
Association: protein-tissue associations from automated text-mining of biomedical literature
Measurement: association by text-mining

Genes (108):
POMC, CYP11B1, STAR, CYP11B2, MC2R, NR5A1, CYP21A2, ASPN, SIK2, ADCY2, ADRB2, CYP11A1, FSHR, ACOT2, MGARP, GPHRB, NR0B1, GPHRA, TWIST1, HSD3B1, SIK1, NBPF1, TESC, SIK3, MSX2,
SP1, AKR1B10, RBM8A, CREB1, ADCY4, KRAS, HIPK3, CYP2B6, FOS, SUCLG2, KLF3, NCOA2, PCSK6, NR2F2, ACSL4, NR0B2, SLC7A6, MYC, ZFP36L1, MCRIP2, RARB, PISD, ZSCAN1, APOE, FDX1,
NPY, TSHR, MALL, IVL, CYTL1, PXN, DNASE1, JUND, MZF1, OSM, G6PC2, FDXR, STYK1, SCARB1, KLF9, GIPR, NCOA1, AKT1, BCL11A, OSMR, PIAS1, PDE8B, PYY, NR3C1, GSTM2,
PRP4K, CYP19A1, TLK1, ANXA1, HSPB8, STK4, PREB, RBSN, MAP4K5, ZFYVE9, PRKD3, PLK4, RBP2, SLC9A1, SLK, DAXX, LIPG, H3-7, H3-3A, H3-3B, CRABP2, IL3, DNMT1, DKK3, FGF2,
CCR8, GZMM, FURIN, SCP2, ADAMTS3, PCSK7, LGALS4, NR5A2
